Organism: Homo sapiens
Source: miEAA, miRPathDB GO Biological process mature

microRNAs (13):
hsa-miR-125b-5p hsa-miR-130a-3p hsa-miR-140-5p hsa-miR-145-5p hsa-miR-153-3p hsa-miR-199a-5p hsa-miR-301b-3p hsa-miR-34a-3p hsa-miR-376c-3p hsa-miR-422a hsa-miR-518b hsa-miR-574-3p hsa-miR-9-5p

microRNA set: skin epidermis development
